# negative regulation of RNA splicing

Organism: Homo sapiens
Source: Harmonizome dataset GO Biological Process Annotations 2023
Set type: biological process
Association: gene-biological process associations from curated gene annotations
Measurement: association by literature curation

Any process that stops, prevents, or reduces the frequency, rate or extent of RNA splicing. (Gene Ontology, GO_0033119)

Genes (20):
RPS26 RPS13 U2AF2 SRSF6 SAP18 C1QBP PTBP1 TMBIM6 SRSF7 PCBP4 PTBP2 SRSF9 RNPS1 SRSF10 SFSWAP RBMX SRSF4 RBM20 SRSF12 PTBP3

Link: http://amigo.geneontology.org/amigo/term/GO_0033119
